# stomach cancer

Organism: Saccharomyces cerevisiae S288C
Source: Alliance of Genome Resources disease annotations
Evidence codes: IEA electronic annotation

A gastrointestinal system cancer that is located in the stomach.

Associated genes (55):
- AAH1 (adenine deaminase): marker via orthology, IEA based on ADA (Hsa)
- ALY1 (Aly1p): marker via orthology, IEA based on Txnip (Rno)
- ALY2 (Aly2p): marker via orthology, IEA based on Txnip (Rno)
- ARC40 (Arc40p): marker via orthology, IEA based on ARPC1B (Hsa)
- BCK1 (mitogen-activated protein kinase kinase kinase BCK1): implicated via orthology, IEA based on MAP3K8 (Hsa)
- BUD2 (GTPase-activating protein BUD2): marker via orthology, IEA based on DAB2IP (Hsa) | implicated via orthology, IEA based on DAB2IP (Hsa)
- CDC15 (serine/threonine protein kinase CDC15): implicated via orthology, IEA based on MAP3K1 (Hsa)
- CDD1 (cytidine deaminase): marker via orthology, IEA based on CDA (Hsa)
- COX2 (cytochrome c oxidase subunit 2): marker via orthology, IEA based on MT-CO2 (Hsa)
- COY1 (CCAAT displacement transcription factor COY1): marker via orthology, IEA based on CUX1 (Hsa)
- CRM1 (exportin CRM1): marker via orthology, IEA based on XPO1 (Hsa)
- CSR2 (Csr2p): marker via orthology, IEA based on Txnip (Rno)
- CTK1 (cyclin-dependent serine/threonine protein kinase CTK1): marker via orthology, IEA based on CDK12 (Hsa)
- CYC8 (transcription regulator CYC8): implicated via orthology, IEA based on KDM6A (Hsa)
- ECM21 (Ecm21p): marker via orthology, IEA based on Txnip (Rno)
- EFT1 (elongation factor 2): implicated via orthology, IEA based on EEF2 (Hsa) | marker via orthology, IEA based on EEF2 (Hsa)
- EFT2 (elongation factor 2): implicated via orthology, IEA based on EEF2 (Hsa) | marker via orthology, IEA based on EEF2 (Hsa)
- EST2 (telomerase reverse transcriptase): marker via orthology, IEA based on TERT (Hsa)
- FKH1 (forkhead family transcription factor FKH1): implicated via orthology, IEA based on FOXA1 (Hsa) | marker via orthology, IEA based on FOXA1 (Hsa)
- GCV2 (glycine decarboxylase subunit P): marker via orthology, IEA based on GLDC (Hsa)
- GCY1 (glycerol 2-dehydrogenase (NADP(+)) GCY1): marker via orthology, IEA based on AKR1B1 (Hsa)
- GIS1 (histone demethylase GIS1): implicated via orthology, IEA based on KDM4B (Hsa)
- GTT2 (glutathione transferase GTT2): implicated via orthology, IEA based on GSTT1 (Hsa)
- GUD1 (guanine deaminase): marker via orthology, IEA based on GDA (Hsa)
- IDP2 (isocitrate dehydrogenase (NADP(+)) IDP2): marker via orthology, IEA based on IDH2 (Hsa)
- IDP3 (isocitrate dehydrogenase (NADP(+)) IDP3): marker via orthology, IEA based on IDH2 (Hsa)
- JHD2 (histone demethylase): marker via orthology, IEA based on KDM5C (Hsa)
- KIP3 (tubulin-dependent ATPase KIP3): marker via orthology, IEA based on KIF18A (Hsa)
- LDB19 (Ldb19p): marker via orthology, IEA based on Txnip (Rno)
- MET12 (methylenetetrahydrofolate reductase (NAD(P)H) MET12): implicated via orthology, IEA based on MTHFR (Hsa)
- MET13 (methylenetetrahydrofolate reductase (NAD(P)H) MET13): implicated via orthology, IEA based on MTHFR (Hsa)
- MUP1 (Mup1p): marker via orthology, IEA based on SLC7A5 (Hsa)
- NDC80 (kinetochore-associated Ndc80 complex subunit NDC80): marker via orthology, IEA based on NDC80 (Hsa)
- NMA111 (Nma111p): marker via orthology, IEA based on HTRA1 (Hsa), HTRA2 (Hsa)
- NPL3 (mRNA-binding protein NPL3): marker via orthology, IEA based on SRSF1 (Hsa)
- NUF2 (kinetochore-associated Ndc80 complex subunit NUF2): marker via orthology, IEA based on NUF2 (Hsa)
- POL30 (proliferating cell nuclear antigen): marker via orthology, IEA based on PCNA (Hsa)
- RAD10 (DNA repair protein RAD10): implicated via orthology, IEA based on ERCC1 (Hsa) | marker via orthology, IEA based on ERCC1 (Hsa)
- RAD2 (ssDNA endodeoxyribonuclease RAD2): implicated via orthology, IEA based on ERCC5 (Hsa)
- RAD26 (DNA-dependent ATPase RAD26): implicated via orthology, IEA based on ERCC6 (Hsa)
- RAD3 (TFIIH/NER complex ATP-dependent 5'-3' DNA helicase subunit RAD3): implicated via orthology, IEA based on ERCC2 (Hsa)
- RIM8 (Rim8p): marker via orthology, IEA based on Txnip (Rno)
- ROD1 (Rod1p): marker via orthology, IEA based on Txnip (Rno)
- ROG3 (Rog3p): marker via orthology, IEA based on Txnip (Rno)
- RPD3 (histone deacetylase RPD3): implicated via orthology, IEA based on HDAC2 (Hsa) | marker via orthology, IEA based on HDAC2 (Hsa)
- RPH1 (Rph1p): implicated via orthology, IEA based on KDM4B (Hsa)
- RRP40 (exosome non-catalytic core subunit RRP40): marker via orthology, IEA based on EXOSC3 (Hsa)
- SET2 (histone methyltransferase SET2): marker via orthology, IEA based on SETD2 (Hsa)
- SOD2 (superoxide dismutase SOD2): implicated via orthology, IEA based on SOD2 (Hsa)
- TEL1 (DNA-binding protein kinase TEL1): marker via orthology, IEA based on ATM (Hsa)
- TEP1 (putative phosphatidylinositol-3,4,5-trisphosphate 3-phosphatase): marker via orthology, IEA based on PTEN (Hsa)
- TSC11 (TORC2 complex subunit TSC11): marker via orthology, IEA based on RICTOR (Hsa)
- YBR053C (regucalcin): marker via orthology, IEA based on RGN (Hsa)
- YJR096W (aldo-keto reductase superfamily protein): marker via orthology, IEA based on AKR1B1 (Hsa)
- YPR1 (trifunctional aldehyde reductase/carbonyl reductase (NADPH)/glucose 1-dehydrogenase (NADP(+)) YPR1): marker via orthology, IEA based on AKR1B1 (Hsa)

Further genes annotated to more specific terms (14):
- CTT1 (catalase T)
- VMA5 (H(+)-transporting V1 sector ATPase subunit C)
- CTA1 (catalase A)
- HYR1 (peroxiredoxin HYR1)
- ECM5 (Ecm5p)
- POL2 (DNA polymerase epsilon catalytic subunit)
- GPX2 (glutathione peroxidase GPX2)
- MRE11 (MRX complex nuclease subunit)
- PTP1 (tyrosine protein phosphatase PTP1)
- RNY1 (ribonuclease T2)
- HOG1 (mitogen-activated protein kinase HOG1)
- PTP3 (tyrosine protein phosphatase PTP3)
- NOP13 (Nop13p)
- GPX1 (glutathione peroxidase GPX1)

Identifier: DOID:10534
Synonyms: cancer of stomach; gastric cancer; gastric cancers; stomach cancers
Parent terms: is a gastrointestinal system cancer; is a Stomach Neoplasms
Child terms with annotated genes: diffuse gastric cancer (1); cardia cancer (2); stomach carcinoma (20)
